Organism: Homo sapiens
Source: Harmonizome dataset NURSA Protein Complexes
Set type: protein complex
Association: protein-protein complex associations by identification of protein in complex recovered using IP-MS
Measurement: protein complex by immuno-precipitation followed by mass spectrometry

Genes (39):
ANP32D AXIN1 CIZ1 DCD EXOSC4 FLNA HSPA2 HSPA5 HSPA6 HSPA8 KNL1 LMNA LRRC10 MUC2 NAT10 NKX6-2 NPLOC4 NPM1 NUCLEOLIN NUMA1 PIH1D2 POLR2E RPL10A RPL11 RPL12
RPL7 RPL8 RPS4X SMCHD1 STK4 SV2A TOP2A TOP2B TUBA3E TUBB TUBB2A TUBB4B UFD1 VCP

Set: BL7379 (UFD1L)
